Relations of Homo sapiens KIAA1755 in curated interaction databases, through Pathway Commons

KIAA1755 interacts with EPHA4 (IntAct) [PMID 31413325].